# glutamic-type peptidase activity

Organism: Rattus norvegicus
Source: Gene Ontology annotations
Aspect: molecular function
Evidence codes: IEA electronic annotation; ISO sequence orthology

Catalysis of the hydrolysis of peptide bonds in a polypeptide chain by a mechanism involving a glutamate/glutamine catalytic dyad.

Genes annotated directly (1):
- Astl (astacin like metalloendopeptidase): enables, IEA; ISO

Identifier: GO:0070002
Parent terms: is a peptidase activity
